Organism: Homo sapiens
Source: Harmonizome dataset GeneSigDB Published Gene Signatures
Set type: PubMedID
Association: gene-PubMedID associations by PubMedID of publication reporting gene signature
Measurement: association by data aggregation

Genes (143):
- AIP (AHR interacting HSP90 co-chaperone)
- AK2 (adenylate kinase 2)
- ALCAM (activated leukocyte cell adhesion molecule)
- ALDH1A1 (aldehyde dehydrogenase 1 family member A1)
- ANXA2 (annexin A2)
- AQP1 (aquaporin 1 (Colton blood group))
- ATF2 (activating transcription factor 2)
- BRAF (B-Raf proto-oncogene, serine/threonine kinase)
- BRCA1 (BRCA1 DNA repair associated)
- BTK (Bruton tyrosine kinase)
- CCL20 (C-C motif chemokine ligand 20)
- CCNB1 (cyclin B1)
- CCT2 (chaperonin containing TCP1 subunit 2)
- CD44 (CD44 molecule (IN blood group))
- CDK2 (cyclin dependent kinase 2)
- CDK4 (cyclin dependent kinase 4)
- CDKN2A (cyclin dependent kinase inhibitor 2A)
- CLU (clusterin)
- COL6A1 (collagen type VI alpha 1 chain)
- COL6A2 (collagen type VI alpha 2 chain)
- COL6A3 (collagen type VI alpha 3 chain)
- CXCL1 (C-X-C motif chemokine ligand 1)
- DHX9 (DExH-box helicase 9)
- DR1 (down-regulator of transcription 1)
- EEF1A1 (eukaryotic translation elongation factor 1 alpha 1)
- EIF5 (eukaryotic translation initiation factor 5)
- EP300 (EP300 lysine acetyltransferase)
- EPHA2 (EPH receptor A2)
- EWSR1 (EWS RNA binding protein 1)
- FCGR3B (Fc gamma receptor IIIb)
- FGF2 (fibroblast growth factor 2)
- FGFBP1 (fibroblast growth factor binding protein 1)
- FHL1 (four and a half LIM domains 1)
- FMR1 (fragile X messenger ribonucleoprotein 1)
- FN1 (fibronectin 1)
- FOS (Fos proto-oncogene, AP-1 transcription factor subunit)
- G3BP2 (G3BP stress granule assembly factor 2)
- GNA11 (G protein subunit alpha 11)
- GNA13 (G protein subunit alpha 13)
- GNB1 (G protein subunit beta 1)
- HBA1 (hemoglobin subunit alpha 1)
- HBA2 (hemoglobin subunit alpha 2)
- HBB (hemoglobin subunit beta)
- HBE1 (hemoglobin subunit epsilon 1)
- HBG1 (hemoglobin subunit gamma 1)
- HBG2 (hemoglobin subunit gamma 2)
- HBZ (hemoglobin subunit zeta)
- HHEX (hematopoietically expressed homeobox)
- HMGA1 (high mobility group AT-hook 1)
- HMGB1 (high mobility group box 1)
- HSPA8 (heat shock protein family A (Hsp70) member 8)
- ICAM1 (intercellular adhesion molecule 1)
- IDI1 (isopentenyl-diphosphate delta isomerase 1)
- IL6 (interleukin 6)
- INPP5E (inositol polyphosphate-5-phosphatase E)
- IPO7 (importin 7)
- IRF2 (interferon regulatory factor 2)
- IRS4 (insulin receptor substrate 4)
- KPNA4 (karyopherin subunit alpha 4)
- KPNB1 (karyopherin subunit beta 1)
- LEPR (leptin receptor)
- LMO4 (LIM domain only 4)
- LRPPRC (leucine rich pentatricopeptide repeat containing)
- MAP2K3 (mitogen-activated protein kinase kinase 3)
- MAPKAP1 (MAPK associated protein 1)
- MCF2 (MCF.2 cell line derived transforming sequence)
- MET (MET proto-oncogene, receptor tyrosine kinase)
- MGAT4A (alpha-1,3-mannosyl-glycoprotein 4-beta-N-acetylglucosaminyltransferase A)
- MIF (macrophage migration inhibitory factor)
- MMP2 (matrix metallopeptidase 2)
- MTPN (myotrophin)
- MYBL2 (MYB proto-oncogene like 2)
- MYC (MYC proto-oncogene, bHLH transcription factor)
- MYCN (MYCN proto-oncogene, bHLH transcription factor)
- NFKB1 (nuclear factor kappa B subunit 1)
- NFYB (nuclear transcription factor Y subunit beta)
- NPM1 (nucleophosmin 1)
- NR3C1 (nuclear receptor subfamily 3 group C member 1)
- NRP1 (neuropilin 1)
- PAPOLA (poly(A) polymerase alpha)
- PECAM1 (platelet and endothelial cell adhesion molecule 1)
- POLR2F (RNA polymerase II, I and III subunit F)
- PRDX1 (peroxiredoxin 1)
- PRDX2 (peroxiredoxin 2)
- PRKACB (protein kinase cAMP-activated catalytic subunit beta)
- PRKCZ (protein kinase C zeta)
- PSMA7 (proteasome 20S subunit alpha 7)
- PSME3 (proteasome activator subunit 3)
- PTPN11 (protein tyrosine phosphatase non-receptor type 11)
- RAI14 (retinoic acid induced 14)
- RASGRP1 (RAS guanyl releasing protein 1)
- RBM4 (RNA binding motif protein 4)
- RBMS1 (RNA binding motif single stranded interacting protein 1)
- RDX (radixin)
- REL (REL proto-oncogene, NF-kB subunit)
- RELA (RELA proto-oncogene, NF-kB subunit)
- RGS13 (regulator of G protein signaling 13)
- RHOC (ras homolog family member C)
- RPL12 (ribosomal protein L12)
- RPL19 (ribosomal protein L19)
- RPL23A (ribosomal protein L23a)
- RPL3 (ribosomal protein L3)
- RPL31 (ribosomal protein L31)
- RPL37A (ribosomal protein L37a)
- RPL39 (ribosomal protein L39)
- RPL5 (ribosomal protein L5)
- RPL7A (ribosomal protein L7a)
- RPS16 (ribosomal protein S16)
- RPS2 (ribosomal protein S2)
- RPS24 (ribosomal protein S24)
- RPS25 (ribosomal protein S25)
- SCAMP1 (secretory carrier membrane protein 1)
- SFN (stratifin)
- SLC35G6 (solute carrier family 35 member G6)
- SMARCA4 (SWI/SNF related BAF chromatin remodeling complex subunit ATPase 4)
- SMARCB1 (SWI/SNF related BAF chromatin remodeling complex subunit B1)
- SNAP23 (synaptosome associated protein 23)
- SNAPC2 (small nuclear RNA activating complex polypeptide 2)
- SNX2 (sorting nexin 2)
- SQSTM1 (sequestosome 1)
- STAT1 (signal transducer and activator of transcription 1)
- STX6 (syntaxin 6)
- SUMO2 (small ubiquitin like modifier 2)
- TBP (TATA-box binding protein)
- TBX2 (T-box transcription factor 2)
- TCF21 (transcription factor 21)
- TGFBR2 (transforming growth factor beta receptor 2)
- TLR2 (toll like receptor 2)
- TNF (tumor necrosis factor)
- TNXB (tenascin XB)
- TP73 (tumor protein p73)
- TPM1 (tropomyosin 1)
- TXN (thioredoxin)
- UBE2A (ubiquitin conjugating enzyme E2 A)
- URI1 (URI1 prefoldin like chaperone)
- VAMP2 (vesicle associated membrane protein 2)
- VAMP3 (vesicle associated membrane protein 3)
- VAPA (VAMP associated protein A)
- VEGFB (vascular endothelial growth factor B)
- WASF2 (WASP family member 2)
- YWHAG (tyrosine 3-monooxygenase/tryptophan 5-monooxygenase activation protein gamma)
- YWHAZ (tyrosine 3-monooxygenase/tryptophan 5-monooxygenase activation protein zeta)
- YY1 (YY1 transcription factor)

Set: 18811983-Table2
Study: PMID:18811983
Link: http://genesigdb.org/genesigdb/signaturedetail.jsp?signatureId=18811983-Table2
